microRNA set: MT1X
Species: Homo sapiens
Database: miEAA, NPInter mature

microRNAs (51):
hsa-miR-557, hsa-miR-1285-3p, hsa-miR-1271-5p, hsa-miR-646, hsa-miR-376a-3p, hsa-miR-29b-1-5p, hsa-miR-15b-3p, hsa-miR-483-3p, hsa-miR-493-5p, hsa-miR-211-5p, hsa-miR-671-3p, hsa-miR-33b-3p, hsa-miR-570-3p, hsa-miR-424-3p, hsa-miR-221-3p, hsa-miR-96-3p, hsa-miR-3194-5p, hsa-miR-612, hsa-miR-106a-3p, hsa-miR-3125, hsa-miR-195-3p, hsa-miR-24-2-5p, hsa-miR-452-3p, hsa-miR-15a-3p, hsa-miR-577,
hsa-miR-4325, hsa-miR-4270, hsa-miR-4259, hsa-miR-1291, hsa-miR-3177-3p, hsa-miR-4269, hsa-miR-1909-3p, hsa-miR-526b-3p, hsa-miR-296-3p, hsa-miR-450a-5p, hsa-miR-345-5p, hsa-miR-376b-3p, hsa-miR-615-3p, hsa-miR-33a-3p, hsa-miR-214-3p, hsa-miR-4312, hsa-miR-16-1-3p, hsa-miR-204-5p, hsa-miR-761, hsa-miR-299-3p, hsa-miR-623, hsa-miR-505-3p, hsa-miR-154-3p, hsa-miR-507, hsa-miR-450b-3p,
hsa-miR-497-3p
